# Eya1 (EYA transcriptional coactivator and phosphatase 1)

Organism: Mus musculus
Source: TFLink, small-scale evidence

Targets (1):
- Atoh1 (atonal bHLH transcription factor 1): inferred by curator [TRRUST]; PMID 22340499, 29087512
